Phenotype: abnormal middle ear ossicle morphology
Species: Mus musculus
Database: Mouse Genome Informatics, Mammalian Phenotype annotations of single-gene genotypes
Description: any structural anomaly of the three small bones of the middle ear
Identifier: MP:0005105
Synonyms: abnormal middle ear bone morphology; abnormal middle ear ossicles morphology
Parent terms: is a abnormal middle ear morphology; is a abnormal craniofacial bone morphology
Child terms with annotated genes: abnormal malleus morphology (36); decreased middle ear ossicle number (18); fusion of middle ear ossicles (7); abnormal incus morphology (25); abnormal stapes morphology (33); small middle ear ossicles (17)

Genes whose perturbation gives this phenotype (37):
- Ank (progressive ankylosis): Ank<tm1.1Ejr>/Ank<tm1.1Ejr> PMID:19257826
- Bmp7 (bone morphogenetic protein 7): Bmp7<tm1.2Dgra>/Bmp7<tm1.2Dgra> PMID:19127565
- Brd2 (bromodomain containing 2): Brd2<em1(IMPC)Wtsi>/Brd2<em1(IMPC)Wtsi>
- Chd7 (chromodomain helicase DNA binding protein 7): Chd7<Looper>/Chd7<+> PMID:24840056
- Dlx5 (distal-less homeobox 5): Dlx5/Dlx6<tm1Levi>/Dlx5/Dlx6<tm1Levi> PMID:12434331
- Dlx6 (distal-less homeobox 6): Dlx5/Dlx6<tm1Levi>/Dlx5/Dlx6<tm1Levi> PMID:12434331
- Dusp6 (dual specificity phosphatase 6): Dusp6<tm1Sms>/Dusp6<tm1Sms> PMID:17164422; Dusp6<tm1Sms>/Dusp6<+> PMID:17164422
- Ednra (endothelin receptor type A): Ednra<tm1Ywa>/Ednra<tm1Ywa> PMID:9449664; Ednra<tm6(Edn1)Hku>/Ednra<+> PMID:19017795
- Emx2 (empty spiracles homeobox 2): Emx2<Pdo>/Emx2<+> PMID:15044845; Emx2<Pdo>/Emx2<+> PMID:20057387
- Eya1 (EYA transcriptional coactivator and phosphatase 1): Eya1<tm1Rilm>/Eya1<tm1Rilm> PMID:10471511; Eya1<tm1Rilm>/Eya1<+> PMID:10471511
- Fbxo11 (F-box protein 11): Fbxo11<Jf>/Fbxo11<+> PMID:12943368
- Fgfr1 (fibroblast growth factor receptor 1): Fgfr1<tm2Jrt>/Fgfr1<tm2Jrt> PMID:12514106
- Fgfr3 (fibroblast growth factor receptor 3): Fgfr3<tm1Llm>/Fgfr3<+> PMID:19073250
- Foxc2 (forkhead box C2): Foxc2<tm1Miu>/Foxc2<tm1Miu> PMID:9409679; Foxc2<tm1Blh>/Foxc2<tm1Blh> PMID:9106663
- Gata3 (GATA binding protein 3): Gata3<tm1Gsv>/Gata3<tm1Gsv> PMID:34383890
- Gdf6 (growth differentiation factor 6): Gdf6<tm1Kng>/Gdf6<tm1Kng> PMID:12606286
- Hoxa2 (homeobox A2): Hoxa2<tm1Mrc>/Hoxa2<tm1Mrc> PMID:10529419; Hoxa2<tm1Grid>/Hoxa2<tm1Grid> PMID:7903600; Hoxa2<tm1(tetO)Mllo>/Hoxa2<tm1(tetO)Mllo> PMID:11578867; 1 more
- Kl (klotho): Kl<ecalc1>/Kl<ecalc1> PMID:25860694
- Lpy: Lpy/Lpy<+> PMID:20057387
- Morc2a (microrchidia 2A): Morc2a<em1(IMPC)Wtsi>/Morc2a<em1(IMPC)Wtsi>
- Naglu (alpha-N-acetylglucosaminidase (Sanfilippo disease IIIB)): Naglu<tm1Efn>/Naglu<tm1Efn> PMID:17712420
- Nisch (nischarin): Nisch<edsn>/Nisch<edsn> PMID:28806779
- Nkx3-2 (NK3 homeobox 2): Nkx3-2<tm1Bobh>/Nkx3-2<tm1Bobh> PMID:14973294; Nkx3-2<tm1Bobh>/Nkx3-2<+> PMID:14973294
- Nog (noggin): Nog<tm1Amc>/Nog<+> PMID:18096605
- Pax8 (paired box 8): Pax8<tm1Pgr>/Pax8<tm1Pgr> PMID:14981357
- Pbx1 (pre B cell leukemia homeobox 1): Pbx1<tm1Mlc>/Pbx1<tm1Mlc> PMID:11566859
- Pitx1 (paired-like homeodomain transcription factor 1): Pitx1<tm1Jdr>/Pitx1<tm1Jdr> PMID:10101115
- Prkra (protein kinase, interferon inducible double stranded RNA dependent activator): Prkra<tm1Gcs>/Prkra<tm1Gcs> PMID:16571658
- Prrx1 (paired related homeobox 1): Prrx1<tm1Tex>/Prrx1<tm1Tex> PMID:7758948
- Psph (phosphoserine phosphatase): Psph<tm1a(EUCOMM)Hmgu>/Psph<tm1a(EUCOMM)Hmgu>
- Ror2 (receptor tyrosine kinase-like orphan receptor 2): Ror2<tm1Ymi>/Ror2<tm1Ymi> PMID:14745966
- Scube3 (signal peptide, CUB domain, EGF-like 3): Scube3<m1Mhda>/Scube3<m1Mhda> PMID:27815347
- Smg9 (SMG9 nonsense mediated mRNA decay factor): Smg9<tm1b(EUCOMM)Wtsi>/Smg9<tm1b(EUCOMM)Wtsi>
- Tbx1 (T-box 1): Tbx1<tm1Dsr>/Tbx1<tm1Dsr> PMID:15469978; Tbx1<tm1.1Dsr>/Tbx1<tm1.1Dsr> PMID:15469978; Tbx1<tm1Pa>/Tbx1<tm1Pa> PMID:11242110
- Tcof1 (treacle ribosome biogenesis factor 1): Tcof1<tm1Mjd>/Tcof1<+> PMID:10888597
- Tfap2a (transcription factor AP-2, alpha): Tfap2a<Mhdador>/Tfap2a<+> PMID:15181535; Tfap2a<tm1Jae>/Tfap2a<+> PMID:11967920
- Tnfrsf11b (tumor necrosis factor receptor superfamily, member 11b (osteoprotegerin)): Tnfrsf11b<tm1Khs>/Tnfrsf11b<tm1Khs> PMID:16564235

Further genes annotated to more specific terms (22):
- Crsl
- Tshz1 (teashirt zinc finger family member 1)
- Foxi3 (forkhead box I3)
- Dlx2 (distal-less homeobox 2)
- Gbx2 (gastrulation brain homeobox 2)
- Rara (retinoic acid receptor, alpha)
- Msx1 (msh homeobox 1)
- Pou3f3 (POU domain, class 3, transcription factor 3)
- Pou3f4 (POU domain, class 3, transcription factor 4)
- Enpp1 (ectonucleotide pyrophosphatase/phosphodiesterase 1)
- Hmx1 (H6 homeobox 1)
- Traf6 (TNF receptor-associated factor 6)
- Otx2 (orthodenticle homeobox 2)
- Isl1 (ISL1 transcription factor, LIM/homeodomain)
- Ece1 (endothelin converting enzyme 1)
- Six1 (sine oculis-related homeobox 1)
- Gas1 (growth arrest specific 1)
- Dlx1 (distal-less homeobox 1)
- Hapln1 (hyaluronan and proteoglycan link protein 1)
- Gsc (goosecoid homeobox)
- Hoxa1 (homeobox A1)
- Far (first arch)
